Organism: Canis lupus familiaris
Source: Gene Ontology annotations
Aspect: molecular function
Evidence codes: IEA electronic annotation

Genes annotated directly (1):
- GAA (alpha glucosidase): enables, IEA

GO term: glucan 1,6-alpha-glucosidase activity
Catalysis of the hydrolysis of (1->6)-alpha-D-glucosidic linkages in (1->6)-alpha-D-glucans and derived oligosaccharides.
Identifier: GO:0043896
Synonyms: glucan-1,6-alpha-glucosidase activity
Parent terms: is a alpha-glucosidase activity
